Organism: Homo sapiens
Source: DSigDB
Evidence: approved drug, PubChem bioassay activity

Targets (3):
- OPRK1 (opioid receptor kappa 1): EC50 16.0 uM
- OPRD1 (opioid receptor delta 1): EC50 4.0 uM
- OPRM1 (opioid receptor mu 1): EC50 0.5 uM

Compound: oxycodone
